Organism: Mus musculus
Source: Gene Ontology annotations
Aspect: biological process
Evidence codes: IBA biological aspect of ancestor; IDA direct assay; IEA electronic annotation; ISO sequence orthology

Genes annotated directly (2):
- Iars1: acts upstream of or within, ISO | involved in, IDA PMID:12060739; IEA; IBA; ISO
- Iars2 (isoleucine-tRNA synthetase 2, mitochondrial): involved in, IEA; IBA

GO term: isoleucyl-tRNA aminoacylation
The process of coupling isoleucine to isoleucyl-tRNA, catalyzed by isoleucyl-tRNA synthetase. The isoleucyl-tRNA synthetase is a class-I synthetase. The activated amino acid is transferred to the 2'-OH group of a isoleucine-accetping tRNA. The 2'-O-aminoacyl-tRNA will ultimately migrate to the 3' position via transesterification.
Identifier: GO:0006428
Parent terms: is a tRNA aminoacylation for protein translation
